rno-miR-99a-3p
Rattus norvegicus, miRDB v6.0

Method: targets predicted by MirTarget, scored from 50 to 100; a score above 80 is most likely real

Predicted targets, score 80 to 90 (1):
Tmem237

Predicted targets, score 90 to 100 (1):
- Rsbn1l (round spermatid basic protein 1-like)
